microRNA set: TRIM16L
Species: Homo sapiens
Database: miEAA, NPInter mature

microRNAs (1):
- hsa-miR-193b-3p
